Organism: Homo sapiens
Source: Enrichr library DGIdb Drug Targets 2024
Set type: protein targets of a drug or compound
Resource: https://dgidb.org/

Genes (13):
- AR (androgen receptor)
- ATXN2 (ataxin 2)
- COMT (catechol-O-methyltransferase)
- DRD3 (dopamine receptor D3)
- EHMT2 (euchromatic histone lysine methyltransferase 2)
- GDNF (glial cell derived neurotrophic factor)
- HTR1B (5-hydroxytryptamine receptor 1B)
- HTR7 (5-hydroxytryptamine receptor 7)
- MDGA2 (MAM domain containing glycosylphosphatidylinositol anchor 2)
- REEP5 (receptor accessory protein 5)
- RPP30 (ribonuclease P/MRP subunit p30)
- SLC6A4 (solute carrier family 6 member 4)
- SRP19 (signal recognition particle 19)

Set: PAROXETINE
